resistance to chemicals: decreased (5-fluorouracil)
Nakaseomyces glabratus CBS 138, Candida Genome Database phenotype annotations

Parent terms: is a resistance to chemicals: decreased

Genes whose perturbation gives this phenotype (4):
- FCY1 (cytosine deaminase): unspecified, haploid, classical genetics PMID:20823283
- FCY2 (cytosine permease): unspecified, haploid, classical genetics PMID:20823283
- FCY21 (cytosine permease): null, haploid, classical genetics PMID:20823283
- FUR1 (uracil phosphoribosyltransferase): unspecified, haploid, classical genetics PMID:20823283
